Factor: FOSL2 (FOS like 2, AP-1 transcription factor subunit)
Organism: Homo sapiens
Source: GTRD 20.06 (part 3 of 6)
Method: at least one ChIP-seq meta-cluster of the factor in the promoter, -1000 to +100 bp from the transcription start site

Bound genes, continued:
ENSG00000248577, ENSG00000248578, ENSG00000248587, ENSG00000248626, ENSG00000248693, ENSG00000248740, ENSG00000248807, ENSG00000248821, ENSG00000248846, ENSG00000248925, ENSG00000248996, ENSG00000249004, ENSG00000249026, ENSG00000249049, ENSG00000249069, ENSG00000249071, ENSG00000249085, ENSG00000249129, ENSG00000249141, ENSG00000249189, ENSG00000249237, ENSG00000249240, ENSG00000249249, ENSG00000249312, ENSG00000249332,
ENSG00000249333, ENSG00000249378, ENSG00000249519, ENSG00000249540, ENSG00000249572, ENSG00000249590, ENSG00000249623, ENSG00000249669, ENSG00000249673, ENSG00000249738, ENSG00000249740, ENSG00000249743, ENSG00000249755, ENSG00000249776, ENSG00000249786, ENSG00000249846, ENSG00000249852, ENSG00000249898, ENSG00000249967, ENSG00000249985, ENSG00000250011, ENSG00000250048, ENSG00000250061, ENSG00000250129, ENSG00000250159,
ENSG00000250222, ENSG00000250243, ENSG00000250244, ENSG00000250247, ENSG00000250257, ENSG00000250264, ENSG00000250299, ENSG00000250330, ENSG00000250343, ENSG00000250362, ENSG00000250400, ENSG00000250564, ENSG00000250603, ENSG00000250622, ENSG00000250629, ENSG00000250634, ENSG00000250644, ENSG00000250646, ENSG00000250658, ENSG00000250678, ENSG00000250725, ENSG00000250727, ENSG00000250740, ENSG00000250762, ENSG00000250770,
ENSG00000250771, ENSG00000250900, ENSG00000250909, ENSG00000250910, ENSG00000250938, ENSG00000250971, ENSG00000251003, ENSG00000251011, ENSG00000251079, ENSG00000251131, ENSG00000251151, ENSG00000251161, ENSG00000251182, ENSG00000251187, ENSG00000251215, ENSG00000251249, ENSG00000251285, ENSG00000251298, ENSG00000251301, ENSG00000251357, ENSG00000251396, ENSG00000251438, ENSG00000251445, ENSG00000251483, ENSG00000251535,
ENSG00000251537, ENSG00000251569, ENSG00000251604, ENSG00000251670, ENSG00000251675, ENSG00000251685, ENSG00000251802, ENSG00000251967, ENSG00000251999, ENSG00000252139, ENSG00000252192, ENSG00000252211, ENSG00000252284, ENSG00000252409, ENSG00000252868, ENSG00000253105, ENSG00000253120, ENSG00000253125, ENSG00000253173, ENSG00000253186, ENSG00000253196, ENSG00000253227, ENSG00000253234, ENSG00000253257, ENSG00000253320,
ENSG00000253330, ENSG00000253382, ENSG00000253390, ENSG00000253395, ENSG00000253428, ENSG00000253455, ENSG00000253512, ENSG00000253535, ENSG00000253543, ENSG00000253552, ENSG00000253553, ENSG00000253603, ENSG00000253618, ENSG00000253666, ENSG00000253669, ENSG00000253677, ENSG00000253691, ENSG00000253695, ENSG00000253702, ENSG00000253720, ENSG00000253778, ENSG00000253801, ENSG00000253810, ENSG00000253819, ENSG00000253823,
ENSG00000253852, ENSG00000253861, ENSG00000253879, ENSG00000253887, ENSG00000253917, ENSG00000253981, ENSG00000254010, ENSG00000254170, ENSG00000254233, ENSG00000254247, ENSG00000254255, ENSG00000254275, ENSG00000254283, ENSG00000254286, ENSG00000254310, ENSG00000254314, ENSG00000254328, ENSG00000254363, ENSG00000254450, ENSG00000254456, ENSG00000254483, ENSG00000254536, ENSG00000254552, ENSG00000254554, ENSG00000254607,
ENSG00000254610, ENSG00000254638, ENSG00000254678, ENSG00000254692, ENSG00000254699, ENSG00000254732, ENSG00000254762, ENSG00000254780, ENSG00000254786, ENSG00000254791, ENSG00000254811, ENSG00000254842, ENSG00000254853, ENSG00000254854, ENSG00000254860, ENSG00000254892, ENSG00000254929, ENSG00000254979, ENSG00000255010, ENSG00000255050, ENSG00000255063, ENSG00000255073, ENSG00000255093, ENSG00000255104, ENSG00000255121,
ENSG00000255136, ENSG00000255139, ENSG00000255145, ENSG00000255159, ENSG00000255198, ENSG00000255207, ENSG00000255234, ENSG00000255236, ENSG00000255254, ENSG00000255292, ENSG00000255327, ENSG00000255330, ENSG00000255339, ENSG00000255390, ENSG00000255400, ENSG00000255427, ENSG00000255432, ENSG00000255439, ENSG00000255443, ENSG00000255465, ENSG00000255507, ENSG00000255508, ENSG00000255513, ENSG00000255517, ENSG00000255568,
ENSG00000255585, ENSG00000255595, ENSG00000255606, ENSG00000255641, ENSG00000255663, ENSG00000255672, ENSG00000255703, ENSG00000255790, ENSG00000255835, ENSG00000255872, ENSG00000255892, ENSG00000255921, ENSG00000255966, ENSG00000255968, ENSG00000255992, ENSG00000256007, ENSG00000256028, ENSG00000256044, ENSG00000256083, ENSG00000256100, ENSG00000256128, ENSG00000256164, ENSG00000256196, ENSG00000256206, ENSG00000256248,
ENSG00000256377, ENSG00000256378, ENSG00000256500, ENSG00000256514, ENSG00000256540, ENSG00000256632, ENSG00000256643, ENSG00000256646, ENSG00000256721, ENSG00000256725, ENSG00000256742, ENSG00000256803, ENSG00000256825, ENSG00000256861, ENSG00000256950, ENSG00000256966, ENSG00000256969, ENSG00000256972, ENSG00000257052, ENSG00000257062, ENSG00000257065, ENSG00000257097, ENSG00000257135, ENSG00000257137, ENSG00000257155,
ENSG00000257221, ENSG00000257252, ENSG00000257303, ENSG00000257327, ENSG00000257345, ENSG00000257355, ENSG00000257379, ENSG00000257433, ENSG00000257488, ENSG00000257489, ENSG00000257497, ENSG00000257512, ENSG00000257531, ENSG00000257649, ENSG00000257720, ENSG00000257763, ENSG00000257767, ENSG00000257800, ENSG00000257818, ENSG00000257839, ENSG00000257878, ENSG00000257896, ENSG00000257921, ENSG00000258017, ENSG00000258082,
ENSG00000258101, ENSG00000258111, ENSG00000258117, ENSG00000258179, ENSG00000258186, ENSG00000258215, ENSG00000258271, ENSG00000258311, ENSG00000258325, ENSG00000258376, ENSG00000258384, ENSG00000258404, ENSG00000258427, ENSG00000258446, ENSG00000258457, ENSG00000258465, ENSG00000258474, ENSG00000258493, ENSG00000258503, ENSG00000258552, ENSG00000258565, ENSG00000258568, ENSG00000258569, ENSG00000258623, ENSG00000258653,
ENSG00000258655, ENSG00000258658, ENSG00000258674, ENSG00000258677, ENSG00000258689, ENSG00000258691, ENSG00000258694, ENSG00000258704, ENSG00000258711, ENSG00000258728, ENSG00000258754, ENSG00000258773, ENSG00000258774, ENSG00000258790, ENSG00000258793, ENSG00000258829, ENSG00000258851, ENSG00000258876, ENSG00000258881, ENSG00000258892, ENSG00000258897, ENSG00000258917, ENSG00000258924, ENSG00000258941, ENSG00000258955,
ENSG00000258957, ENSG00000258973, ENSG00000258982, ENSG00000258989, ENSG00000258993, ENSG00000258998, ENSG00000258999, ENSG00000259003, ENSG00000259020, ENSG00000259023, ENSG00000259053, ENSG00000259054, ENSG00000259060, ENSG00000259066, ENSG00000259068, ENSG00000259080, ENSG00000259084, ENSG00000259088, ENSG00000259098, ENSG00000259108, ENSG00000259115, ENSG00000259130, ENSG00000259132, ENSG00000259144, ENSG00000259164,
ENSG00000259171, ENSG00000259195, ENSG00000259205, ENSG00000259242, ENSG00000259251, ENSG00000259265, ENSG00000259269, ENSG00000259275, ENSG00000259279, ENSG00000259280, ENSG00000259288, ENSG00000259300, ENSG00000259316, ENSG00000259347, ENSG00000259348, ENSG00000259349, ENSG00000259354, ENSG00000259370, ENSG00000259375, ENSG00000259378, ENSG00000259380, ENSG00000259404, ENSG00000259467, ENSG00000259500, ENSG00000259521,
ENSG00000259522, ENSG00000259557, ENSG00000259558, ENSG00000259562, ENSG00000259577, ENSG00000259579, ENSG00000259609, ENSG00000259641, ENSG00000259664, ENSG00000259687, ENSG00000259699, ENSG00000259700, ENSG00000259702, ENSG00000259712, ENSG00000259717, ENSG00000259788, ENSG00000259799, ENSG00000259826, ENSG00000259827, ENSG00000259854, ENSG00000259867, ENSG00000259925, ENSG00000259943, ENSG00000259953, ENSG00000260000,
ENSG00000260018, ENSG00000260093, ENSG00000260101, ENSG00000260148, ENSG00000260156, ENSG00000260173, ENSG00000260213, ENSG00000260219, ENSG00000260233, ENSG00000260274, ENSG00000260282, ENSG00000260285, ENSG00000260338, ENSG00000260342, ENSG00000260350, ENSG00000260352, ENSG00000260404, ENSG00000260430, ENSG00000260443, ENSG00000260450, ENSG00000260455, ENSG00000260475, ENSG00000260479, ENSG00000260488, ENSG00000260493,
ENSG00000260498, ENSG00000260519, ENSG00000260526, ENSG00000260537, ENSG00000260565, ENSG00000260572, ENSG00000260608, ENSG00000260622, ENSG00000260669, ENSG00000260702, ENSG00000260706, ENSG00000260714, ENSG00000260729, ENSG00000260735, ENSG00000260742, ENSG00000260806, ENSG00000260899, ENSG00000260905, ENSG00000260927, ENSG00000260992, ENSG00000261002, ENSG00000261017, ENSG00000261029, ENSG00000261045, ENSG00000261056,
ENSG00000261067, ENSG00000261072, ENSG00000261094, ENSG00000261147, ENSG00000261190, ENSG00000261202, ENSG00000261215, ENSG00000261227, ENSG00000261235, ENSG00000261242, ENSG00000261348, ENSG00000261395, ENSG00000261420, ENSG00000261423, ENSG00000261427, ENSG00000261431, ENSG00000261439, ENSG00000261459, ENSG00000261485, ENSG00000261487, ENSG00000261496, ENSG00000261553, ENSG00000261595, ENSG00000261604, ENSG00000261635,
ENSG00000261691, ENSG00000261717, ENSG00000261759, ENSG00000261832, ENSG00000261884, ENSG00000261886, ENSG00000262001, ENSG00000262097, ENSG00000262099, ENSG00000262304, ENSG00000262470, ENSG00000262481, ENSG00000262587, ENSG00000262633, ENSG00000262660, ENSG00000262703, ENSG00000262728, ENSG00000262772, ENSG00000262810, ENSG00000262879, ENSG00000263017, ENSG00000263020, ENSG00000263063, ENSG00000263082, ENSG00000263212,
ENSG00000263293, ENSG00000263307, ENSG00000263370, ENSG00000263620, ENSG00000263682, ENSG00000263709, ENSG00000263748, ENSG00000263809, ENSG00000263873, ENSG00000263884, ENSG00000263934, ENSG00000264057, ENSG00000264058, ENSG00000264070, ENSG00000264116, ENSG00000264187, ENSG00000264373, ENSG00000264488, ENSG00000264527, ENSG00000264538, ENSG00000264545, ENSG00000264630, ENSG00000264659, ENSG00000264668, ENSG00000264772,
ENSG00000264845, ENSG00000264920, ENSG00000265008, ENSG00000265125, ENSG00000265168, ENSG00000265257, ENSG00000265428, ENSG00000265758, ENSG00000265799, ENSG00000265818, ENSG00000266256, ENSG00000266296, ENSG00000266304, ENSG00000266373, ENSG00000266501, ENSG00000266527, ENSG00000266604, ENSG00000266904, ENSG00000266929, ENSG00000266955, ENSG00000266969, ENSG00000266988, ENSG00000266997, ENSG00000267001, ENSG00000267002,
ENSG00000267022, ENSG00000267048, ENSG00000267059, ENSG00000267110, ENSG00000267120, ENSG00000267121, ENSG00000267140, ENSG00000267142, ENSG00000267144, ENSG00000267150, ENSG00000267173, ENSG00000267174, ENSG00000267194, ENSG00000267199, ENSG00000267228, ENSG00000267261, ENSG00000267265, ENSG00000267268, ENSG00000267278, ENSG00000267280, ENSG00000267282, ENSG00000267299, ENSG00000267314, ENSG00000267318, ENSG00000267321,
ENSG00000267322, ENSG00000267325, ENSG00000267332, ENSG00000267333, ENSG00000267334, ENSG00000267335, ENSG00000267340, ENSG00000267375, ENSG00000267395, ENSG00000267396, ENSG00000267422, ENSG00000267452, ENSG00000267475, ENSG00000267477, ENSG00000267480, ENSG00000267517, ENSG00000267519, ENSG00000267526, ENSG00000267533, ENSG00000267552, ENSG00000267582, ENSG00000267591, ENSG00000267597, ENSG00000267598, ENSG00000267604,
ENSG00000267642, ENSG00000267653, ENSG00000267654, ENSG00000267676, ENSG00000267699, ENSG00000267714, ENSG00000267737, ENSG00000267740, ENSG00000267750, ENSG00000267751, ENSG00000267764, ENSG00000267778, ENSG00000267786, ENSG00000267852, ENSG00000267858, ENSG00000267905, ENSG00000267980, ENSG00000267986, ENSG00000268015, ENSG00000268061, ENSG00000268107, ENSG00000268133, ENSG00000268186, ENSG00000268230, ENSG00000268400,
ENSG00000268473, ENSG00000268510, ENSG00000268643, ENSG00000268729, ENSG00000268744, ENSG00000268750, ENSG00000268758, ENSG00000268784, ENSG00000268790, ENSG00000268858, ENSG00000268870, ENSG00000268889, ENSG00000268938, ENSG00000269014, ENSG00000269019, ENSG00000269110, ENSG00000269145, ENSG00000269181, ENSG00000269188, ENSG00000269303, ENSG00000269307, ENSG00000269352, ENSG00000269388, ENSG00000269460, ENSG00000269473,
ENSG00000269476, ENSG00000269514, ENSG00000269516, ENSG00000269533, ENSG00000269546, ENSG00000269547, ENSG00000269590, ENSG00000269646, ENSG00000269755, ENSG00000269859, ENSG00000269921, ENSG00000269961, ENSG00000270024, ENSG00000270069, ENSG00000270136, ENSG00000270177, ENSG00000270243, ENSG00000270255, ENSG00000270269, ENSG00000270299, ENSG00000270316, ENSG00000270330, ENSG00000270343, ENSG00000270378, ENSG00000270419,
ENSG00000270435, ENSG00000270477, ENSG00000270504, ENSG00000270549, ENSG00000270562, ENSG00000270604, ENSG00000270607, ENSG00000270673, ENSG00000270689, ENSG00000270714, ENSG00000270750, ENSG00000270761, ENSG00000270775, ENSG00000270781, ENSG00000270797, ENSG00000270804, ENSG00000270811, ENSG00000270842, ENSG00000270874, ENSG00000270896, ENSG00000270917, ENSG00000270954, ENSG00000270969, ENSG00000270976, ENSG00000270982,
ENSG00000271002, ENSG00000271040, ENSG00000271049, ENSG00000271086, ENSG00000271099, ENSG00000271119, ENSG00000271128, ENSG00000271200, ENSG00000271284, ENSG00000271361, ENSG00000271380, ENSG00000271443, ENSG00000271526, ENSG00000271538, ENSG00000271576, ENSG00000271578, ENSG00000271680, ENSG00000271697, ENSG00000271727, ENSG00000271741, ENSG00000271784, ENSG00000271853, ENSG00000271855, ENSG00000271888, ENSG00000271918,
ENSG00000271938, ENSG00000271949, ENSG00000271959, ENSG00000271980, ENSG00000271991, ENSG00000272057, ENSG00000272081, ENSG00000272086, ENSG00000272146, ENSG00000272162, ENSG00000272166, ENSG00000272172, ENSG00000272192, ENSG00000272195, ENSG00000272205, ENSG00000272250, ENSG00000272259, ENSG00000272269, ENSG00000272273, ENSG00000272274, ENSG00000272277, ENSG00000272282, ENSG00000272410, ENSG00000272438, ENSG00000272446,
ENSG00000272459, ENSG00000272502, ENSG00000272523, ENSG00000272524, ENSG00000272525, ENSG00000272556, ENSG00000272562, ENSG00000272617, ENSG00000272645, ENSG00000272657, ENSG00000272662, ENSG00000272663, ENSG00000272677, ENSG00000272692, ENSG00000272693, ENSG00000272721, ENSG00000272734, ENSG00000272752, ENSG00000272762, ENSG00000272772, ENSG00000272822, ENSG00000272853, ENSG00000272869, ENSG00000272888, ENSG00000272894,
ENSG00000272896, ENSG00000272911, ENSG00000272916, ENSG00000272931, ENSG00000272933, ENSG00000272967, ENSG00000272980, ENSG00000272994, ENSG00000273025, ENSG00000273046, ENSG00000273049, ENSG00000273129, ENSG00000273137, ENSG00000273154, ENSG00000273155, ENSG00000273167, ENSG00000273171, ENSG00000273184, ENSG00000273189, ENSG00000273217, ENSG00000273255, ENSG00000273269, ENSG00000273270, ENSG00000273272, ENSG00000273297,
ENSG00000273299, ENSG00000273331, ENSG00000273345, ENSG00000273432, ENSG00000273472, ENSG00000273541, ENSG00000273571, ENSG00000273596, ENSG00000273654, ENSG00000273674, ENSG00000273701, ENSG00000273724, ENSG00000273734, ENSG00000273812, ENSG00000273904, ENSG00000273961, ENSG00000273998, ENSG00000274006, ENSG00000274086, ENSG00000274121, ENSG00000274154, ENSG00000274259, ENSG00000274293, ENSG00000274322, ENSG00000274346,
ENSG00000274430, ENSG00000274500, ENSG00000274605, ENSG00000274732, ENSG00000274755, ENSG00000274760, ENSG00000274823, ENSG00000274845, ENSG00000274855, ENSG00000274922, ENSG00000274934, ENSG00000274944, ENSG00000275157, ENSG00000275161, ENSG00000275163, ENSG00000275198, ENSG00000275294, ENSG00000275372, ENSG00000275406, ENSG00000275461, ENSG00000275630, ENSG00000275634, ENSG00000275646, ENSG00000275674, ENSG00000275675,
ENSG00000275688, ENSG00000275827, ENSG00000275944, ENSG00000276003, ENSG00000276089, ENSG00000276107, ENSG00000276141, ENSG00000276205, ENSG00000276302, ENSG00000276428, ENSG00000276470, ENSG00000276496, ENSG00000276528, ENSG00000276548, ENSG00000276678, ENSG00000276680, ENSG00000276784, ENSG00000276805, ENSG00000276991, ENSG00000277041, ENSG00000277072, ENSG00000277108, ENSG00000277119, ENSG00000277269, ENSG00000277427,
ENSG00000277460, ENSG00000277465, ENSG00000277466, ENSG00000277541, ENSG00000277563, ENSG00000277572, ENSG00000277583, ENSG00000277599, ENSG00000277602, ENSG00000277653, ENSG00000277782, ENSG00000277981, ENSG00000278013, ENSG00000278041, ENSG00000278050, ENSG00000278083, ENSG00000278144, ENSG00000278200, ENSG00000278217, ENSG00000278324, ENSG00000278334, ENSG00000278388, ENSG00000278400, ENSG00000278451, ENSG00000278513,
ENSG00000278773, ENSG00000278862, ENSG00000278863, ENSG00000278866, ENSG00000278896, ENSG00000278914, ENSG00000278952, ENSG00000278953, ENSG00000278973, ENSG00000278982, ENSG00000278987, ENSG00000278997, ENSG00000278998, ENSG00000278999, ENSG00000279004, ENSG00000279010, ENSG00000279022, ENSG00000279029, ENSG00000279036, ENSG00000279048, ENSG00000279063, ENSG00000279086, ENSG00000279089, ENSG00000279093, ENSG00000279106,
ENSG00000279114, ENSG00000279120, ENSG00000279123, ENSG00000279140, ENSG00000279144, ENSG00000279164, ENSG00000279171, ENSG00000279198, ENSG00000279212, ENSG00000279235, ENSG00000279255, ENSG00000279257, ENSG00000279259, ENSG00000279275, ENSG00000279283, ENSG00000279286, ENSG00000279300, ENSG00000279304, ENSG00000279320, ENSG00000279322, ENSG00000279362, ENSG00000279378, ENSG00000279404, ENSG00000279407, ENSG00000279409,
ENSG00000279430, ENSG00000279431, ENSG00000279446, ENSG00000279450, ENSG00000279482, ENSG00000279489, ENSG00000279491, ENSG00000279498, ENSG00000279503, ENSG00000279513, ENSG00000279526, ENSG00000279539, ENSG00000279567, ENSG00000279569, ENSG00000279584, ENSG00000279588, ENSG00000279602, ENSG00000279613, ENSG00000279620, ENSG00000279630, ENSG00000279631, ENSG00000279641, ENSG00000279683, ENSG00000279699, ENSG00000279702,
ENSG00000279708, ENSG00000279711, ENSG00000279735, ENSG00000279742, ENSG00000279744, ENSG00000279753, ENSG00000279758, ENSG00000279789, ENSG00000279796, ENSG00000279799, ENSG00000279815, ENSG00000279840, ENSG00000279845, ENSG00000279859, ENSG00000279865, ENSG00000279879, ENSG00000279886, ENSG00000279901, ENSG00000279925, ENSG00000279962, ENSG00000279992, ENSG00000279993, ENSG00000280032, ENSG00000280042, ENSG00000280050,
ENSG00000280060, ENSG00000280073, ENSG00000280092, ENSG00000280104, ENSG00000280129, ENSG00000280134, ENSG00000280139, ENSG00000280151, ENSG00000280152, ENSG00000280154, ENSG00000280155, ENSG00000280163, ENSG00000280166, ENSG00000280182, ENSG00000280186, ENSG00000280187, ENSG00000280194, ENSG00000280212, ENSG00000280247, ENSG00000280252, ENSG00000280265, ENSG00000280277, ENSG00000280295, ENSG00000280302, ENSG00000280303,
ENSG00000280304, ENSG00000280326, ENSG00000280331, ENSG00000280344, ENSG00000280354, ENSG00000280359, ENSG00000280362, ENSG00000280365, ENSG00000280417, ENSG00000280426, ENSG00000280440, ENSG00000280444, ENSG00000280571, ENSG00000280671, ENSG00000280684, ENSG00000280734, ENSG00000280744, ENSG00000280828, ENSG00000280893, ENSG00000280916, ENSG00000280987, ENSG00000281010, ENSG00000281126, ENSG00000281162, ENSG00000281311,
ENSG00000281325, ENSG00000281420, ENSG00000281501, ENSG00000281613, ENSG00000281655, ENSG00000281676, ENSG00000281855, ENSG00000282206, ENSG00000282278, ENSG00000282527, ENSG00000282682, ENSG00000282827, ENSG00000282836, ENSG00000282988, ENSG00000282989, ENSG00000282996, ENSG00000283010, ENSG00000283143, ENSG00000283147, ENSG00000283155, ENSG00000283156, ENSG00000283189, ENSG00000283208, ENSG00000283219, ENSG00000283224,
ENSG00000283234, ENSG00000283257, ENSG00000283265, ENSG00000283270, ENSG00000283299, ENSG00000283321, ENSG00000283328, ENSG00000283352, ENSG00000283411, ENSG00000283451, ENSG00000283515, ENSG00000283549, ENSG00000283563, ENSG00000283580, ENSG00000283590, ENSG00000283619, ENSG00000283657, ENSG00000283663, ENTPD1-AS1, ENTPD2, ENTPD3-AS1, ENTPD4, ENTPD5, ENTPD6, ENTPD7,
ENTPD8, ENTR1, ENTREP1, ENTREP3, ENY2, EOLA1, EOLA1-DT, EOLA2, EOLA2-DT, EP300, EP300-AS1, EP400, EP400P1, EPAS1, EPB41, EPB41L1, EPB41L2, EPB41L3, EPB41L4A, EPB41L4B, EPB41L5, EPB42, EPC1, EPC1-AS1, EPC2,
EPCAM, EPCIP-AS1, EPG5, EPHA1, EPHA2, EPHA3, EPHA4, EPHA5, EPHA5-AS1, EPHA6, EPHA7, EPHB1, EPHB2, EPHB3, EPHB4, EPHX2, EPHX3, EPM2A-DT, EPM2AIP1, EPN1, EPN2, EPN3, EPOR, EPRS1, EPS15,
EPS15L1, EPS8, EPS8L1, EPS8L2, EPSTI1, ERAL1, ERAP1, ERAP2, ERBB2, ERBB3, ERBIN, ERC1, ERC2, ERCC1, ERCC2, ERCC3, ERCC4, ERCC5, ERCC6L2, ERCC6L2-AS1, ERF, ERG, ERG28, ERGIC1, ERGIC2,
ERH, ERI1, ERI2, ERI3, ERICH1, ERICH6, ERICH6-AS1, ERLEC1, ERLIN1, ERLIN2, ERLN, ERMARD, ERMN, ERN1, ERO1A, ERO1B, ERP29, ERP44, ERRFI1, ERV3-1, ERVK3-1, ERVW-1, ESCO1, ESCO2, ESD,
ESF1, ESM1, ESPN, ESR1, ESRP2, ESRRA, ESRRB, ESS2, ESYT1, ESYT2, ESYT3, ETF1, ETFA, ETFB, ETFBKMT, ETFDH, ETFRF1, ETNK1, ETNK1-DT, ETNK2, ETS1, ETS1-AS1, ETS2, ETV1, ETV3,
ETV4, ETV5, ETV6, EVA1A, EVA1A-AS, EVA1B, EVA1C, EVC, EVI2A, EVI2B, EVI5, EVI5L, EVL, EWSAT1, EWSR1, EXD1, EXD2, EXD3, EXO1, EXO5, EXOC1, EXOC2, EXOC3L1, EXOC3L4, EXOC4,
EXOC5, EXOC6, EXOC6B, EXOC7, EXOC8, EXOG, EXOSC1, EXOSC10, EXOSC3, EXOSC4, EXOSC5, EXOSC6, EXOSC7, EXOSC8, EXOSC8P1, EXOSC9, EXT1, EXTL1, EXTL2, EXTL3, EYA1, EYA2-AS1, EYA3, EYA4, EYS,
EZR, F10, F11R, F12, F13A1, F13B, F2, F2R, F2RL1, F2RL2, F3, F5, F7, FAAH2, FAAP100, FAAP20, FAAP24, FABP1, FABP3, FABP4, FABP5P3, FABP5P5, FABP6, FABP7, FADD,
FADS1, FADS2, FAF1, FAF2, FAH, FAHD1, FAHD2A, FAM107B, FAM110A, FAM110B, FAM111A, FAM111B, FAM114A1, FAM114A2, FAM117A, FAM117B, FAM120B, FAM131A, FAM131B-AS2, FAM133A, FAM133GP, FAM135A, FAM13A, FAM13C, FAM149B1,
FAM151B, FAM151B-DT, FAM153A, FAM161B, FAM162A, FAM167A, FAM168A, FAM168B, FAM169BP, FAM171A1, FAM171B, FAM174A, FAM174A-DT, FAM174C, FAM177B, FAM178B, FAM180A, FAM184A, FAM185A, FAM186A, FAM187A, FAM193A, FAM193B, FAM199X, FAM204A,
FAM20C, FAM216A, FAM217B, FAM219A, FAM219B, FAM21EP, FAM220A, FAM222A, FAM222A-AS1, FAM222B, FAM225A, FAM227A, FAM227B, FAM228B, FAM229B, FAM234A, FAM240C, FAM241A, FAM241B, FAM25A, FAM32A, FAM3A, FAM3C, FAM43B, FAM47E,
FAM47E-STBD1, FAM50B, FAM53A, FAM53B, FAM66B, FAM66C, FAM76A, FAM76B, FAM86B2, FAM86B3P, FAM86C2P, FAM86DP, FAM86EP, FAM86FP, FAM86HP, FAM86JP, FAM86KP, FAM87B, FAM89A, FAM8A1, FAM91A1, FAM9B, FAN1, FANCA, FANCB,
FANCD2, FANCD2OS, FANCE, FANCG, FANCI, FANCL, FANCM, FANK1, FANK1-AS1, FAP, FAR1, FAR2-AS1, FARP1, FARP1-AS1, FARP2, FARS2, FARS2-AS1, FARS2-AS2, FARSA, FARSB, FAS, FASN, FASTK, FASTKD1, FASTKD2,
FASTKD3, FASTKD4, FASTKD5, FAT1, FAU, FAUP4, FBF1, FBH1, FBL, FBLIM1, FBLN1, FBLN5, FBLN7, FBN1, FBN1-DT, FBN2, FBRS, FBXL12, FBXL13, FBXL15, FBXL18, FBXL19, FBXL19-AS1, FBXL2, FBXL20,
FBXL3, FBXL5, FBXL6, FBXL8, FBXL9P, FBXO10, FBXO11, FBXO15, FBXO16, FBXO17, FBXO2, FBXO21, FBXO22, FBXO24, FBXO25, FBXO27, FBXO28, FBXO3, FBXO30, FBXO31, FBXO33, FBXO34, FBXO34-AS1, FBXO36, FBXO38,
FBXO39, FBXO4, FBXO42, FBXO43, FBXO44, FBXO45, FBXO46, FBXO48, FBXO5, FBXO6, FBXO7, FBXO9, FBXW11, FBXW2, FBXW5, FBXW7, FBXW8, FBXW9, FCF1, FCF1P4, FCGRT, FCHO1, FCHO2, FCHSD2, FCRL1,
FCRLA, FCRLB, FCSK, FDFT1, FDPS, FDPSP9, FDX2, FDXACB1, FDXR, FECH, FEM1A, FEM1B, FEM1C, FEN1, FENDRR, FER, FER1L4, FER1L6-AS1, FERMT1, FERMT2, FERMT3, FERRY3, FETUB, FEZ2, FEZF1,
FEZF1-AS1, FGA, FGB, FGD2, FGD4, FGD5-AS1, FGD6, FGF1, FGF12-AS3, FGF13, FGF14, FGF18, FGF2, FGF20, FGF22, FGF5, FGF9, FGFR1, FGFR2, FGFR4, FGFRL1, FGGY, FGL1, FH, FHAD1,
FHIP1A, FHIP1A-DT, FHIP1B, FHIP2A, FHIT, FHL1, FHL1P1, FHL2, FHL3, FHOD1, FHOD3, FIBCD1, FIBP, FICD, FIG4, FIGN, FIGNL1, FILIP1, FILIP1L, FIP1L1, FIRRM, FIS1, FITM1, FITM2, FIZ1,
FJX1, FKBP10, FKBP14, FKBP15, FKBP1A, FKBP1B, FKBP2, FKBP3, FKBP7, FKBP8, FKBP9, FKBP9P1, FKBPL, FKRP, FKTN, FKTN-AS1, FLAD1, FLCN, FLG-AS1, FLI1, FLII, FLJ13224, FLJ30679, FLJ33534, FLJ38576,
FLJ46284, FLNA, FLNB, FLNC, FLNC-AS1, FLOT1, FLOT2, FLRT2, FLRT3, FLT1, FLT3LG, FLVCR1, FLVCR1-DT, FLVCR2, FLYWCH1, FLYWCH2, FMC1, FMC1-LUC7L2, FMN1, FMN2, FMNL1, FMNL3, FMO4, FMO5, FMO9P,
FMR1, FMR1-AS1, FN1, FN3K, FN3KRP, FNBP1, FNBP4, FNDC11, FNDC3A, FNDC3B, FNIP1, FNIP2, FNTA, FNTB, FO704657.1, FOCAD, FOCAD-AS1, FOLH1, FOS, FOSB, FOSL1, FOSL2, FOXA1, FOXA3, FOXC1,
FOXD1, FOXD3, FOXD3-AS1, FOXJ3, FOXK1, FOXK2, FOXL1, FOXL2, FOXM1, FOXN2, FOXN3, FOXN3-AS1, FOXO1, FOXO3, FOXP1, FOXP2, FOXRED1, FOXRED2, FP565171.1, FPGS, FPR1, FPR2, FRA10AC1, FRAT1, FRAT2,
FREY1, FRG1, FRG1-DT, FRG1BP, FRG1CP, FRG1HP, FRG1JP, FRK, FRMD3, FRMD4A, FRMD4B, FRMD5, FRMD6, FRMD6-AS1, FRMD8, FRMPD1, FRS2, FRS3, FRY, FRYL, FSCN1, FSD1, FSD1L, FSIP1, FSIP2,
FST, FSTL3, FSTL4, FTCD, FTCDNL1, FTH1, FTL, FTLP10, FTO, FTSJ1, FTSJ3, FUBP1, FUBP3, FUCA1, FUCA2, FUNDC2, FUS, FUT3, FUT5, FUT6, FUT8, FUZ, FXN, FXR2, FXYD2,
FXYD5, FXYD6, FYB1, FYN, FYRD1, FYTTD1, FZD1, FZD2, FZD4, FZD4-DT, FZD5, FZD6, FZD7, FZD8, FZD9, FZR1, G2E3, G2E3P1, G3BP1, G3BP1P1, G3BP2, G6PC1, G6PC3, G6PD, GAA,
GAB1, GAB2, GAB3, GABARAP, GABARAPL1, GABBR2, GABPA, GABPB1, GABPB2, GABRA1, GABRA5, GABRA6, GABRB3, GABRE, GABRR1, GACAT2, GAD1, GADD45A, GADD45B, GADD45GIP1, GAK, GAL3ST1, GALC, GALE, GALK1,
GALK2, GALM, GALNS, GALNT1, GALNT10, GALNT11, GALNT12, GALNT13-AS1, GALNT15, GALNT18, GALNT2, GALNT6, GALNT8, GALNT9, GALT, GAMT, GAN, GANAB, GANC, GAP43, GAPDH, GAPDHP74, GAPLINC, GAPVD1, GAR1,
GAR1-DT, GAREM1, GAREM2, GARIN5A, GARNL3, GARS1, GART, GAS1, GAS1RR, GAS2, GAS2L1, GAS2L3, GAS5, GAS6, GAS7, GASK1B-AS1, GATA2, GATA3, GATA3-AS1, GATA4, GATAD1, GATAD2A, GATAD2B, GATB, GATC,
GATD1, GATD1-DT, GATM, GAU1, GBA1, GBA1LP, GBA2, GBE1, GBF1, GBP1, GBP2, GBP3, GBP5, GCA, GCAT, GCAWKR, GCC2, GCC2-AS1, GCDH, GCFC2, GCHFR, GCK, GCLC, GCLM, GCN1,
GCNT1, GCNT2P1, GCNT3, GCOM1, GCSH, GDA, GDAP1L1, GDAP2, GDE1, GDF11, GDF15, GDF5, GDF9, GDI1, GDI2, GDPD1, GDPD4, GDPD5, GDPGP1, GEM, GEMIN4, GEMIN5, GEMIN6, GEMIN7, GEMIN8,
GEN1, GET1, GET3, GET4, GFAP, GFER, GFI1B, GFM1, GFM2, GFOD2, GFPT1, GFPT2, GFRA2, GFUS, GGA2, GGA3, GGACT, GGCT, GGCTP1, GGCX, GGH, GGN, GGNBP2, GGPS1, GGT1,
GGT5, GGT7, GH1, GHDC, GHET1, GHITM, GHR, GHRL, GHRLOS, GID4, GID8, GIGYF1, GIGYF2, GIHCG, GIN1, GINM1, GINS1, GINS2, GINS3, GINS4, GIPC1, GIPC2, GIT1, GIT2, GJA1,
GJA5, GJA9, GJB2, GJC1, GJC3, GK, GK5, GKAP1, GKN1, GLA, GLB1, GLB1L, GLCCI1, GLCE, GLDC, GLDN, GLE1, GLG1, GLI1, GLI2, GLI3, GLI4, GLIDR, GLIPR1, GLIPR1L1,
GLIPR1L2, GLIS1, GLIS3, GLMP, GLO1, GLOD4, GLP2R, GLRA1, GLRX, GLRX5, GLS, GLT8D1, GLT8D2, GLTC1, GLTP, GLTPD2, GLUD1, GLUD1P2, GLUD1P3, GLUD2, GLUL, GLYATL1, GLYCTK, GLYR1, GM2A,
GMCL1, GMDS, GMDS-DT, GMEB1, GMEB2, GMFB, GMFG, GMNC, GMNN, GMPPA, GMPPB, GMPR2, GNA11, GNA12, GNA13, GNA15-DT, GNAI1, GNAI2, GNAI3, GNAL, GNAO1, GNAO1-DT, GNAS, GNAZ, GNB1,
GNB1-DT, GNB1L, GNB2, GNB5, GNE, GNG12-AS1, GNG2, GNG4, GNG5, GNG7, GNGT2, GNL1, GNL2, GNL3, GNL3L, GNPDA1, GNPNAT1, GNPTAB, GNPTG, GNRHR2, GNS, GOLGA1, GOLGA2, GOLGA3, GOLGA4,
GOLGA4-AS1, GOLGA5, GOLGA7, GOLGA7B, GOLGA8A, GOLGB1, GOLIM4, GOLM1, GOLPH3, GOLPH3L, GOLT1A, GOLT1B, GON4L, GON7, GOPC, GORAB, GORAB-AS1, GORASP1, GORASP2, GOSR1, GOSR2, GOT1, GOT1-DT, GOT2, GPAA1,
GPAM, GPANK1, GPAT3, GPAT4, GPATCH11, GPATCH2, GPATCH2L, GPATCH3, GPATCH4, GPBAR1, GPBP1, GPBP1L1, GPC1, GPC2, GPC6, GPCPD1, GPD1, GPD1L, GPER1, GPHN, GPHRA, GPHRB, GPI, GPN1, GPN2,
GPN3, GPNMB, GPR107, GPR108, GPR137, GPR137B, GPR137C, GPR146, GPR150, GPR155, GPR156, GPR157, GPR158, GPR158-AS1, GPR160, GPR162, GPR17, GPR176, GPR176-DT, GPR180, GPR183, GPR19, GPR199P, GPR3, GPR35,
GPR39, GPR85, GPR87, GPRASP3, GPRC5A, GPRC5C, GPRC5D-AS1, GPRIN1, GPS2, GPSM1, GPSM2, GPSM3, GPT, GPT2, GPX1, GPX3, GPX4, GPX8, GRAMD1A, GRAMD1B, GRAMD1C, GRAMD2A, GRAMD2B, GRAMD4, GRAP2,
GRASLND, GRB10, GRB2, GRB7, GREB1, GREB1L, GRHL1, GRHL2, GRHPR, GRIA1, GRIA3, GRID1-AS2, GRIFIN, GRIK1-AS3, GRIK2, GRIK4, GRIK5, GRIN2A, GRIP1, GRIP2, GRK1, GRK4, GRK6, GRM1, GRM7-AS3
